Organism: Homo sapiens
Source: miEAA, miRTarBase mature

microRNAs (1):
hsa-miR-26b-5p

microRNA set: CMC2
